ZBTB7A (zinc finger and BTB domain containing 7A)
Homo sapiens, ChEA3 tissue library, circulatory

Content: genes co-expressed with the factor in samples of this tissue

Co-expressed genes (300):
NFIC, RFX1, DLGAP4, ZMIZ2, GRIN3B, MAP2K7, MNT, GNB3, RP11-574K11.31, MARK4, P2RY11, ADAMTS7, TMEM79, ESPN, MYPOP, FOXO6, DLG4, FBRSL1, CBX6, SYNGAP1, CAMTA2, SCX, ZBTB4, RAD23A, TAF10,
SPAG8, ITGB4, MED15, ZBTB45, TMEM184B, NLGN2, PIP5K1C, ACTN4, LENG8, TSPAN11, DNAJC30, LTBP3, CIC, TRIOBP, MED25, CMIP, MGRN1, ATP6V0A4, SHANK3, MINK1, NPRL3, ZNF575, RGS11, ZNF865, PLCD3,
TOB2, DVL3, PRR12, BRICD5, LPCAT4, OAF, HES7, CEACAM19, ZDHHC8, CES2, SPPL2B, ASAP1, MBD6, MBOAT7, ULK1, PRKACA, SAMD4B, CYB5R3, RNF44, RPL17-C18orf32, ENTREP3, CTD-2550O8.5, BRD4, PLXNB3, TCF15,
TTYH3, MOB3A, MICALL2, BICRA, CBARP, IFFO1, NACA4P, NHSL3, MAPK8IP3, ZNF219, CTD-2192J16.22, AHDC1, NHERF2, SCAF1, CLEC4GP1, MLXIP, SRC, SCAMP4, RPL28, ZNF444, LRFN3, HSPA12B, EHD2, BCAM, PCGF2,
UBXN11, RNF208, SUFU, SYCE1L, TOX2, RP11-468E2.2, GGA3, CCDC92, THTPA, CTC-260F20.3, G6PD, LDLRAD2, CLDN15, VAMP2, ARHGAP23, ZSWIM9, MARK2, PNPLA2, DOK3, EPN1, TMEM256-PLSCR3, PTGDR2, FKRP, CARM1, DDTL,
VWCE, ZNF579, ANKRD19P, ATXN2L, BAIAP3, IDUA, ZBTB12, CMBL, DEGS2, SKI, CCR10, CC2D1A, BCORL1, PIDD1, NCKAP5L, RP11-352E6.2, SPIN2A, GATD1, WIZ, REC8, SLC5A10, CASKIN2, CPLX1, FHIP2B, FIGNL2,
EVI5L, GPR173, MEF2D, TMEM259, ATAT1, GPR62, DUSP8P5, CRTC1, PLTP, NACAD, ZDHHC1, INF2, ZNF629, ACAP3, PLD3, MAPK7, TGFB1, SLC38A12, TUBG2, RARA, SAXO4, NKX6-2, RP11-274B21.3, MATCAP1, BANF1P3,
NUCB1, ZNF580, HDAC10, COL8A2, SLC9A1, FOXP3, SYVN1, MMP25, WDR24, WBP2, ANKRD11, LTB4R2, CSNK1D, ANO8, ATN1, SLC16A8, FAM234A, POLRMTP1, DYRK1B, LCN6, RP4-583P15.15, WDTC1, CTXN1, FAM167B, SLC5A2,
PABPC4, EPN2, SGSH, CEL, PRICKLE4, SEPTIN9, CCDC159, CTC-281F24.5, RAI1, RP11-274B21.4, BRD3, CFL1P2, SELENON, AGPAT3, TBC1D17, UQCRFS1P1, BCL3, POM121, ATP6V0C, GNA12, IL32, P3H3, RAD9A, TIMP2, SNAP29,
ZNF710, REXO1, RPL23AP57, C22orf23, POM121C, CCDC120, RIN3, DCAF5, NEIL1, BOLA2, ASPDH, HPCA, RPL7P26, DNAJC4, MAN2B2, NR2F2, TOLLIP, MTSS2, ZFPM1, NUMBL, RAB11B, KMT2B, PIAS3, CNOT3, CACNB1,
VPS9D1, RAB13, RPL29P12, HPCAL1, TNK2, LTBR, FAM222B, CHAD, GS1-393G12.13, RP11-5A19.5, RPL23AP63, PRKCSH, PLEKHH3, CMTM1, RPS4XP22, DGCR6, AGBL5, IL18BP, MTA1, FOXC2, CATSPERH, GRIK5, PDLIM7, NCOR2, EGFL8,
APLN, NAA60, SLC26A11, TMEM94, PPT2, MON1B, TBC1D3D, SLC16A13, MIER2, ABCA2, AP2A1, PTBP1P, ADRA1D, NACC1, ZNF526, MZF1, ZNF358, ZFAND3, RHBDF1, ZNRF2P1, KCND1, SETD1B, GID4, SAMD14, ZBTB7B
